Curated gene-disease associations, Comparative Toxicogenomics Database
Organism: Homo sapiens

Parkinsonism, early onset with mental retardation: RAB39B (OMIM 311510)
Parkinsonism-Dystonia, Infantile: SLC6A3 (PMID 27555326)
Paroxysmal Extreme Pain Disorder: SCN9A (PMID 17145499, 17679678)
Paroxysmal nonkinesigenic dyskinesia: PNKD (PMID 21487022)
Paroxysmal ventricular fibrillation: DPP6 (OMIM 612956); SCN5A (OMIM 603829)
Partington X-linked mental retardation syndrome: ARX (OMIM 309510)
Pasteurellaceae Infections: CP (PMID 16755360); CRP (PMID 16755360); HP (PMID 16755360)
Patent Ductus Venosus: AHR (PMID 36029422)
Patterned dystrophy of retinal pigment epithelium: CTNNA1 (PMID 26691986); MAPKAPK3 (OMIM 617111); PRPH2 (OMIM 169150)
Peanut Hypersensitivity: AHR (PMID 21804081)
Peeling Skin Syndrome: CDSN (OMIM 270300); SERPINB8 (OMIM 617115)
Peeling skin syndrome, acral type: TGM5 (OMIM 609796)
Pelger-Huet Anomaly: LBR (OMIM 169400)
Peliosis Hepatis: F2RL3 (PMID 20974703)
Pelizaeus-Merzbacher Disease: PLP1 (PMID 18571143)
Pelviscapular dysplasia: TBX15 (PMID 19068278)
Pemphigoid, Benign Mucous Membrane: PTGER3 (PMID 21966456)
Pemphigoid, Bullous: CXCL15 (PMID 11359455); CXCL8 (PMID 11359455)
Pemphigus: C3 (PMID 74171)
Pemphigus, Benign Familial: ATP2C1 (PMID 11450592, 16621454, 20338123)
Pena Shokeir syndrome, type 1: MUSK (OMIM 208150)
Pendred syndrome: FOXI1 (OMIM 274600); KCNJ10 (OMIM 274600); SLC26A4 (PMID 10644529, 17697873)
Penile Diseases: ATRX (PMID 19291773); INPP5E (PMID 19668215); POMC (PMID 1358647, 2825910, 3033702)
Penile Induration: TGFB1 (PMID 14996430)
Pentalogy of Cantrell: THAS (PMID 2139758)
Pentosuria: DCXR (PMID 25526675, 28595002)
Penttinen-Aula syndrome: PDGFRB (OMIM 601812)
Peptic Ulcer: EDN1 (PMID 16384872); GAST (PMID 10700044); IL1B (PMID 19448967)
Peptic Ulcer Hemorrhage: AGT (PMID 20824505); CYP2C9 (PMID 17681167)
Periapical Periodontitis: FGF2 (PMID 16631837)
Pericardial Effusion: PLAT (PMID 9633741); PTGS2 (PMID 20801906)
Pericarditis: PRG4 (PMID 10545950)
Perinatal Death: KCNMA1 (PMID 28242822)
Periodic fever, familial, autosomal dominant: TNFRSF1A (OMIM 142680)
Periodontal Diseases: CTSC (PMID 10662807); PON1 (PMID 19003935)
Periodontitis: CRP (PMID 20011938); GGT1 (PMID 12747453); MMP9 (PMID 22808498, 24640096)
Peripheral Arterial Disease: BMP2 (PMID 27082954); BMP8A (PMID 27082954)
Peripheral Demyelinating Neuropathy, Central Dysmyelination, Waardenburg Syndrome, and Hirschsprung Disease: SOX10 (OMIM 609136)
Peripheral Nerve Injuries: AGER (PMID 25014009)
Peripheral Vascular Diseases: CYP1A1 (PMID 19022366); DAB2IP (PMID 20622881)
